Organism: Rattus norvegicus
Source: Rat Genome Database disease ontology annotations
Evidence codes: ISO sequence orthology

Genes annotated directly (6):
- Il1rl1 (interleukin 1 receptor-like 1): ISO PMID:23148283 | treatment, ISO PMID:24657070
- Il33 (interleukin 33): ISO PMID:23148283; ISO PMID:24076431
- Il5 (interleukin 5): ISO PMID:8361777
- Mag (myelin-associated glycoprotein): disease progression, ISO PMID:20399564
- Mbp (myelin basic protein): disease progression, ISO PMID:20399564
- Mobp (myelin-associated oligodendrocyte basic protein): disease progression, ISO PMID:20399564

Disease: angiostrongyliasis
A parasitic helminthiasis infectious disease that involves parasitic infection of the intestine, central nervous system and eyes by Angiostrongylus cantonensis or Angiostrongylus costaricensis.
Identifier: DOID:0050256
Synonyms: abdominal angiostrongyliasis; Angiostrongylus cantonensis infection; Angiostrongylus costaricensis infection; human eosinophilic meningitis; Intravitreal angiostrongyliasis; Parastrongylus costaricensis infection
Parent terms: is a Central Nervous System Helminthiasis; is a Intestinal Helminthiasis; is a Strongylida Infections; is a Parasitic Eye Infections
